Organism: Mus musculus
Source: CellMarker 2.0
Tissue: Spleen
Condition: Melanoma

Marker genes (1):
- Cd4 (CD4 antigen): experiment (PMID 34912335)

Cell type: Effector memory CD4+ T cell, Spleen, Melanoma
Cell Ontology: CL:0000905
Papers: Conditional Deletion of Pdcd1 Identifies the Cell-Intrinsic Action of PD-1 on Functional CD8 T Cell Subsets for Antitumor Efficacy. Frontiers in immunology 2021 (PMID 34912335)
